# collagen type I trimer

Organism: Rattus norvegicus
Source: Gene Ontology annotations
Aspect: cellular component
Evidence codes: IBA biological aspect of ancestor; IEA electronic annotation; IPI physical interaction; ISO sequence orthology

A collagen trimer containing alpha(I) chains. The most common form of type I collagen is a heterotrimer containing two alpha1(I) chains and one alpha2(I) chain; homotrimers containing three alpha1(I) chains are also found. Type I collagen triple helices associate to form banded fibrils.

Genes annotated directly (2):
- Col1a2 (collagen type I alpha 2 chain): part of, IPI PMID:16751282; IBA; ISO
- Col1a1 (collagen type I alpha 1 chain): part of, IPI PMID:16751282; IBA; IEA; ISO

Identifier: GO:0005584
Parent terms: is a fibrillar collagen trimer
